GOBP_PHOSPHATIDYLCHOLINE_BIOSYNTHETIC_PROCESS
Homo sapiens, MSigDB 2026.2.Hs, GO biological process

phosphatidylcholine biosynthetic process

Exact source: GO:0006656

Members (27):
SLC44A3 STARD7 APOA1 ABHD3 SLC44A1 CHKA GPAT4 LCAT PCYT1A SLC44A5 LPCAT1 CHPT1 MFSD2A LPCAT3 CHKB CHAT CEPT1 PCTP APOA2 PEMT SLC44A4 CAPN2 ACSL3 SLC44A2 STARD10
PCYT1B RAB38
